Organism: Homo sapiens
Source: ChEA3 tissue library, fibroblast
Content: genes co-expressed with the factor in samples of this tissue

Co-expressed genes (300):
CEMIP, CNTNAP1, MYO1C, ADGRA2, DAAM2, CTIF, KANK2, MTSS2, ZC3H7B, TNS3, CTDSP2, CNOT12, LAMB2, TNRC18, MLLT1, AHRR, SPEG, DRAM1, CD99L2, ARHGAP23, NDST1, TIMP2, WDTC1, IRAG1, LRP1,
STAT6, ALPK2, FARP1, TNS2, TBC1D2B, ATP2B4, SYDE1, ARHGEF25, GPR176, SELENON, RAB11FIP3, CUEDC1, KIRREL1, CACNA1C, DMPK, LMOD1, MAP4, IGFBP4, MASP1, TNFSF12, FAM20C, TP53I11, C1RL, DNAJB2, CYTH3,
HDAC7, SRC, SVEP1, VGLL3, RECK, DLST, NFASC, ANKRD13A, THBS2, TTC7A, CSF1, ATP8B1, ST6GALNAC6, COL12A1, RPS6KA2, ZHX3, PTPRM, CTDSP1, RAPGEF1, TFE3, BCL9L, SNX33, SIRPA, KIF13A, NFIX,
LRP10, SLC35E2B, DOCK1, ADAM33, MRC2, FLNA, BOC, SBNO2, EVC, TEAD3, OSMR, PLEKHM2, MYOF, ATP8B2, HSPG2, ABL1, ABCA2, MEGF8, PDGFRB, OSBPL5, TGOLN2, PLXNB2, AHNAK, FBXL7, PTK7,
HEG1, TLN1, THBS1, SKI, ZBTB47, SNX18, PODN, ATF6B, CITED2, ADCY3, RXRA, DAB2IP, NXN, PLXND1, EPAS1, ECE1, MAN2B2, ATP2A2, RIN3, MLLT6, NUCB1, FHL1, CAVIN1, COL16A1, LASP1,
MAPKAPK2, CLIP3, POFUT2, ZCCHC24, AC138969.4, FHIP2B, LAMP1, UBXN6, BACE1, ADGRD1, NLGN2, STIM1, PLEKHO2, NUMBL, RHOQ, CTSZ, NRBP2, MINK1, H6PD, SORBS3, MEGF6, ADM, ZFAND3, TSHZ1, ZBTB4,
COL1A2, AP2A1, KLHL29, NEK9, EXT1, ADCY6, FBLN1, NIBAN2, EHBP1L1, LZTR1, KDM2A, COL1A1, CBX7, EHD2, RAB5B, PACS1, MTCL1, TEAD1, GAS1, PTPN21, JDP2, AP2A2, TRAM2, MICAL1, EXOC7,
ARHGAP35, IQSEC1, TMEM119, COLEC12, ABR, MYO9B, CAMTA2, PLEKHG2, BCL2L2, ATN1, CHD3, FKBP10, PARVA, LZTS2, RERE, NBR1, MGAT4B, MXRA5, SNX19, LOXL2, KRT38, CDC42BPB, YAP1, ARHGEF17, TRIM8,
CD248, DENND2B, VDR, PKD2, RAI1, ANXA6, PIP5K1C, PPARD, RP11-958N24.1, VPS39, TWIST2, LOXL1, RAB11FIP5, NATD1, FBLIM1, CUL7, SEPTIN11, LATS2, TBC1D9B, NFATC4, RABGAP1, EML3, ADAMTSL4, RXRB, BAHCC1,
BTBD2, MARF1, MYL9, ZNF865, DAB2, CRIM1, MPRIP, IL1R1, GPR107, CIC, AGPAT3, PCDHGC3, PAM, PLXNA1, ADAMTS2, LMO7, MAMLD1, LAMC1, MAN2B1, RP11-1212A22.1, GRINA, TMEM240, CLSTN1, CD81, ISY1-RAB43,
GNA12, AMOTL2, COL6A2, C6orf89, TLE5, RRBP1, ARHGEF2, APP, WIZ, EHBP1, NPIPA1, ZNF395, HDAC5, STC2, ZSWIM8, RING1, FZD2, PEA15, FKBP9, LIMA1, AEBP1, LMCD1, ZNF358, FBLN2, ADD1,
PRKACA, PI4KA, ARHGEF40, ERGIC1, TPCN1, CD151, TNFRSF1A, MYH9, ZDHHC8, ANXA11, CDC42EP1, ALDH1L2, PLCD3, INPPL1, ACTN4, MMP2, SMARCD2, CPZ, ESYT2, SLC9D1, DIRAS1, TECPR2, PPP1R9B, MARCHF8, CHPF2

Transcription factor: ARNT2 (aryl hydrocarbon receptor nuclear translocator 2)
